# non-membrane-bounded organelle

Organism: Homo sapiens
Source: Harmonizome dataset LOCATE Curated Protein Localization Annotations
Set type: cellular component
Association: protein-cellular component associations from low-throughput or high-throughput protein localization assays
Measurement: association by data aggregation

Organized structure of distinctive morphology and function, not bounded by a lipid bilayer membrane. Includes ribosomes, the cytoskeleton and chromosomes. (Gene Ontology, GO_0043228)

Genes (921):
PARG, E2F4, THAP2, SMC4, NSDHL, EP400, TUBA8, AURKB, WAPL, PRPF3, H2AB2, ZNF326, CCNA1, NDEL1, RUVBL1, CTTNBP2NL, RFC5, WDR46, UTP25, DYNC1LI1, CENPF, SYNE3, NCAPD3, CSNK2B, ATXN7,
PAK1IP1, PPAN, TUBB4B, SPAG6, PINX1, PPP1R9A, BICD2, FTSJ1, BRCA1, GTF2H2, RRP1, BZW2, C19orf47, ZMAT2, WDR89, FLII, PDCD11, RBM28, CRYBG1, DDX55, CEBPZ, OSTF1, NOL8, MAP4, EIF5A2,
LYAR, GTPBP4, RP1, CEP350, DROSHA, MAD1L1, CDK7, PARN, SYNPO, TPX2, CLASP1, CSNK2A2, RPL13, DDX51, CEP57, ZBTB7A, RPL27A, PELO, TUBGCP6, DCTN1, SF3B2, SUPT16H, MAP3K11, ZNF622, EXOSC2,
CRMP1, TRMT1L, TEX35, WDR12, CHEK2, TNNI1, EMG1, BMS1, HDLBP, WDR36, ZNF106, DDX3X, SPAST, RCL1, CSRP3, DNTTIP2, CTAG2, GAR1, SIPA1, PCNA, ATRX, TP53, APBB1IP, SEPTIN4, ECH1,
UTP4, KIF2C, CDC14A, EIF5B, HNRNPA2B1, MDN1, SGCZ, NOL12, SORBS1, MKLN1, EIF4A1, TEN1, INCENP, TYMS, VRK1, TUBD1, NOB1, TRIM56, PRPF8, XRCC6, HABP4, ESPL1, PLEC, MORF4L1, NOP53,
LTB4R2, CTAG1B, RPL36, KIF11, ERH, MKI67, SNU13, MYLIP, KIF15, DDX56, XPO1, IFIT1, RPL31, AURKC, URB2, AHCTF1, ARL8B, PHLDA1, PNMA1, GRWD1, HNRNPF, PLK1, CEP131, CCNB1, SMN1,
MARK4, DBN1, CAPZB, ESF1, BLM, PRDX1, EIF2AK2, LARP1, RRP8, PPIB, AARS1, PPP1CA, NRAP, MAP6, NOL6, PRPF4, ANP32E, PDZRN4, CERKL, PHB1, NUDT16L1, FHL2, NCK2, IPO5, ACTN1,
APOLD1, KIF20B, MPHOSPH10, SMC5, TSPYL2, HNRNPC, C1QBP, COL6A6, LYST, DDX52, ID1, PTK2B, SRSF9, SAP18, DDX39A, DDX54, TAF15, BAZ2A, GDI2, DHX37, PNPLA10P, RPL17, TAF1A, CAMK2B, AKAP12,
ABT1, PNPLA8, NONO, KRTAP5-4, LIMA1, SVIL, MYOF, PPIH, WDR1, RRP7A, KIF17, POLR2E, SHANK2, AIF1L, CBX3, CNTRL, WIPF2, EXOSC1, MRPL3, HNRNPL, RPL26, STRBP, RBX1, NPHS2, CCDC86,
SRSF5, CMSS1, BYSL, CDKN2A, RPLP0, SLX9P1, PARP1, EIF2S3, TOP2A, CTTN, RBM27, CAPZA3, SERPINH1, DDX39B, MED21, ZYX, CLIP1, CENPE, UBTF, RASL10A, GPHN, PRKRIP1, KLHL7, SNRPC, MYB,
PDE4D, CDK1, ZNF346, SPTBN5, CSNK1E, CDC42EP3, BIRC5, EFTUD2, POP1, BANF1, MDM4, GCN1, ENKD1, U2AF2, HP1BP3, EEF1A2, ACTR10, EEF1A1, CHD3, PSPC1, HNRNPLL, SRPK1, H2BC15, RPF1, RPA3,
SRP19, PSME2, ARPC2, C19orf53, MEX3B, PNKP, CSNK1D, UBN1, MCM5, ARL6IP4, NOLC1, SEPTIN3, S100A13, SKP1, ATR, FSD1, CCDC59, FXR2, RRP9, RBM3, POLR1C, PPIF, VAPA, BCAS2, NOP9,
HIF1A, BUB3, PRKDC, OGFOD2, PTPN14, HSPD1, GRSF1, TCEA1, PPP2R2C, RPL10, PPP1CB, ACTL7B, SEPTIN7, XRN2, RPS6, CDH23, TSPYL1, BNC1, CCT4, ABLIM1, RCHY1, CBX5, CDC42SE1, ACTB, RNF20,
RPP38, EXOSC9, HEATR1, KAT2B, RBMX, NEBL, DCAF13, NOS3, HSPA2, BAZ1B, SH3KBP1, WDR55, RBM39, UPF3B, ELAVL1, ARPC1A, SRP14, EIF4A3, RAE1, SRSF6, CBFA2T3, RPS19BP1, PROCR, ARL5A, KALRN,
RBM19, TGFB1I1, WRN, KDM3B, ZSCAN21, SEPTIN2, NAT10, GET3, IMP3, GOT2, TUBG1, ATP5F1B, DHX15, TBCA, ZNF43, MRM2, DNAJA1, SENP3, KRT72, CCNB2, RPL14, OAS2, MDK, LMOD3, FARP2,
LTB4R, SSH2, SPATA7, PCGF5, VDAC1, RFC2, RBM34, KLHL41, RPP14, MCRS1, PWP2, ERGIC1, EXOSC8, REXO4, CA9, UBE2I, GABARAP, TULP1, THAP6, TCOF1, ALMS1, RHOF, MYL6, UTP6, CDCA8,
KDM2A, KATNB1, NUDT6, DSG2, IQCK, NVL, TUB, ZNF706, NOP14, MRTO4, EEF2, PDCD6, EIF2S2, LOC81691, CETN3, ANXA2, DCTN3, NUSAP1, RBPJ, PCBP2, IMP4, UTP15, IGF2BP2, CSNK1A1L, MAPRE2,
PELP1, FYTTD1, SINHCAF, EIF2S1, TOP2B, WDR5, PCBP1, AAK1, CCNA2, CCNE1, P3H4, CDK9, WDR18, PSMA7, PCNT, SNRNP200, PHF6, SRP68, EIF3L, DGCR8, NOL9, SMC1A, SAC3D1, CDKN2AIP, TEKT1,
SNW1, DYNC1I2, MRPL12, SLC29A2, KLHL17, ZPR1, DEDD, MCM2, MDFIC, CTU2, MYPN, DDX17, HNRNPH3, VCX3A, CEP152, ANG, PTP4A1, ARL4A, MCM4, HNRNPH1, PDLIM2, SDCCAG8, HDAC1, AGFG1, ILF2,
TOP3A, SPATS2L, MTSS1, SKIC2, HMMR, POLDIP3, RO60, NIN, HNRNPM, RDX, NOL7, FAM32A, RPGR, ATP5IF1, PLCD4, MYBBP1A, NUP85, DUSP11, PLRG1, ANLN, AJUBA, KATNA1, NOP58, S100A16, APEX1,
RPL7, RGS6, PDE4DIP, RECQL, CTNNBL1, DNMT1, LIMCH1, PLK3, HSP90AB1, FRMD5, ACTL9, TACC1, RPF2, VDAC2, DYNC1H1, GNL3, ILF3, CD99L2, APTX, TCERG1, PUM3, NSUN2, PML, RRN3, H1-10,
CABP1, FAM186B, NDE1, ALYREF, GOLM2, MCM6, CKAP5, MICAL3, HNRNPA0, GTF2I, RSL1D1, TASP1, TRIOBP, NIPBL, H2BC17, TACC3, SBDS, FCF1, CDC20, DISC1, AATF, NSA2, NOL4, DHX9, NUMA1,
ROR2, FRG1, RPS4X, MROH8, RPL12, CSNK1A1, RAD17, FEN1, ACTRT2, CDK13, SSH1, SFPQ, NTMT1, ERCC2, ABRA, DLGAP5, POLR2H, SEPTIN8, RAD50, ANK1, PLK2, RAD54L2, P2RY11, CNGB1, BOP1,
RPS23, H1-3, RIF1, WIPF1, SNRNP70, FILIP1, GAS2L1, DDX11, NSMCE1, YPEL1, DDX23, ACTR6, TUBB1, CDC14B, ZNF274, SNTG1, PMF1, SYNPO2, CETN2, EXOSC10, HDAC2, SPATC1, TPPP, NOSIP, RPP40,
RPS3A, DDX46, SSRP1, POLR1D, CHD4, RSL24D1, DDX47, NGDN, NSD2, CEP250, SF3A3, H1-4, RPSA, SNRNP35, FHDC1, PWP1, RPL3, RAPGEF3, RBBP7, ATM, RPL34, ARHGAP8, HSPA1A, STXBP1, FUS,
CSRP1, DDX24, KPNA3, RRP12, XRCC1, DNM1, RABGAP1, NIP7, C1orf35, TOPBP1, PSMC3IP, TUBGCP4, VILL, PES1, MDM2, PNN, ADARB1, PDLIM5, MDH2, SURF6, SLTM, GEMIN4, CETN1, EXOSC4, TMA16,
GTF2F2, PRKAR2B, AURKA, DDX31, KATNBL1, LUC7L2, ARPC4, ZFR, PLK4, POP7, SEPTIN11, SYNCRIP, MAK16, PDZD4, TUBGCP2, NCAPH, RPS18, CENPB, ARPC5, ZCRB1, ARHGEF2, KEAP1, PTHLH, UTP11, SPEF1,
CDK3, TOE1, FLNA, SMARCA5, NLE1, POLR2F, MCM10, API5, RPL11, EXOSC3, CEP70, POLR1F, H2AC14, TPM4, PPP4C, NUDT21, FGD4, WDCP, RRP15, SMARCA4, CCDC6, KRTAP4-1, HNRNPAB, KLHL18, ADAR,
UTP3, DNM2, TCIRG1, MTM1, MARK2, CDC16, DHX33, TPM2, NOP56, SPAG5, RANBP1, ACTR3B, TERT, HMGN1, SP110, MACROH2A1, CCT5, ARL2BP, KIN, LATS1, TAF1, NKRF, KLHL20, RPL22, CPAP,
AKAP9, OLA1, RBBP4, PAFAH1B1, SUB1, RPL9, MCM3, HMGB2, GIMAP5, CCT3, RPP21, RBM4, CDK2, KIF23, RPL28, ZMYM2, PSTPIP2, PRPF19, HNRNPR, FRMPD2, PA2G4, DNAJA2, EPB41, POLR1A, ASPM,
KIF24, OASL, UNG, BFSP1, NOP2, KPNA4, RPP25, CCDC88A, CSTF1, ARHGAP24, ANKRD1, SMC3, IGSF1, MAPT, RFC1, TOP1, RPL18, NHP2, RPL4, ELOA, DHX8, BBS4, LMNB1, MCM7, DSP,
SPOUT1, PTBP1, CCT2, TEKT5, PPP4R1, FGF18, USP49, GAPDH, PDLIM7, NOP10, SPIRE1, CDC73, HNRNPK, HLTF, KRT8, SERF2, PARP3, DDX21, PSEN1, INTS7, KHDRBS1, ARC, CAMK2A, SNRPD3, RUVBL2,
TUBGCP5, MANF, ROR1, TUFM, ZNF506, RPS27, SYNE1, ARID4B, MICU2, MAPRE3, ARPC1B, BGLAP, RFC3, RRS1, DDX18, CENPH, EPB41L1, TENT4B, DDX27, RPL15, TPT1, VIM, MYH9, PCM1, VASP,
RPL6, CCIN, RPS24, EIF6, PNMA2, HSPA9, NUCLEOLIN, MLKL, DIS3, TACC2, RNF19A, LY6G5B, PPP4R2, POP5, TUBE1, GPATCH4, SMG6, SART3, PNO1, ZNF207, EXOSC7, EWSR1, CBFA2T2, RTRAF, MAST1,
SRSF1, ARPC3, KCNJ14, MAP2, ZCCHC17, KRI1, HAUS1, KIF18A, YPEL2, DDX1, DGKA, PNMA3, MTREX, RPS14, TTC8, RAVER1, PNMA8A, TSEN2, PLEKHN1, POP4, ADARB2, SRP72, PMF1-BGLAP, BUD23, GNAS,
RIOX2, AKAP11, HSPA8, HNRNPA1, EEF1G, WDR44, VCL, RRP1B, PRC1, SYNE2, WDR74, CD68, FTSJ3, TRADD, GTF2F1, CDC25B, EIF5A, PPP1CC, CEP192, NSMCE3, DIMT1, RPLP2, BFSP2, YWHAE, TSR1,
ZMAT3, KRTAP4-5, LMNA, ENAH, FXR1, SDAD1, PDS5A, TBL3, KRT18, PQBP1, CDK5RAP2, CAPZA2, NPM1, URB1, XRCC5, DDB1, TPR, MAP4K4, SHFL, BRIX1, WDR3

Link: http://locate.imb.uq.edu.au/searchpages/HumanGO:0043228.shtml
